Factor: Thap1 (THAP domain containing, apoptosis associated protein 1)
Species: Mus musculus
Database: ChIP-Atlas target genes
Method: ChIP-seq peaks within 1 kb of the transcription start site, averaged over public experiments; at most 1,000 genes are listed

Genes ranked by mean peak score (1000):
Shprh, Sys1, Tubd1, Rps6kb1, Oxa1l, Sdhaf3, Acp2, Mff, Tmem101, Hacd2, Skic2, Nelfe, Os9, Aars2, Dnajb6, Ube2v1, Rab18, Ahcyl1, Cep250, Tab3, Rpl27, Zbtb17, Psmd7, Slc38a12, Nat9,
Usp31, Osbpl11, Bloc1s5, Ube3c, Szrd1, Slc25a44, Fam98a, Tor1aip2, Tor1aip1, Ercc6l2, Nup35, Tomm40l, Apoa2, Imp4, Vma22, Tm9sf4, Rae1, Fadd, Zfp384, Usp21, Chfr, Ndufs2, Katnb1, Celsr3, Map2k5,
Rcc1l, C9orf72, Dars2, Gtf3c6, Cdk5rap2, Slc17a5, Srfbp1, Xab2, Pet100, Fam193b, Zfp747, Creld2, Alg12, Cstf2t, Actr8, Dph6, Shoc2, Bbip1, Aip, Gba1, Ippk, Tyw2, Ate1, Txndc15, Lrrc8a,
Ing4, Mettl3, AW209491, Nars1, Slx1b, Bola2, Pik3ca, Pex7, Zfp764l1, Stk40, Tmem94, N4bp1, Exosc2, Rnf24, Tor1a, Rsu1, Ndufb5, Mrpl47, Slc68a1, Dpagt1, Unc50, Coa5, Coq9, Ciapin1, Tmed10,
Racgap1, Zfp182, Diaph1, Slc39a9, Erh, Naa60, Wdr46, Pfdn6, Cpeb4, Ppp1r35, Angel2, Zfp868, Prpsap1, Rpa2, Timm10b, Arfip2, Miga1, Dnlz, Cradd, Wdr75, Ttll11, Zfp715, Chmp2b, Slc5a6, Atraid,
Rcan1, Srek1, Rab1a, Ncdn, AU040320, Zmat2, Phb2, Emg1, Deptor, Ehd3, Pnisr, Arid3b, Txnl4b, Dhx38, Tmem131, Rapgef1, Rrm1, Mis12, Derl2, A430005L14Rik, Scyl3, Sdf4, B3galt6, BC052040, Dync2i2,
Fig4, Ak9, Icmt, Ech1, B4galt3, Ccdc142, Vps35l, Prepl, Camkmt, Ppp1r12b, Pik3c3, Eapp, Zfp719, Lyrm7, Wdr53, Fbxo45, Cdc45, Psmb5, Zfp740, Pagr1a, Kat7, Caml, Manf, Tmem17, Lsm5,
Cog6, Prr14, Thap1, Preb, Kptn, Mfn1, Cops6, Sirt2, Nfkbib, Septin7, Mpc2, Dcaf6, Nagk, Slmap, Wdr3, Khdc4, Ppil3, Nif3l1, Prorp, Shld1, Pla2g6, Tubg1, Retreg3, Zfp764, Ccdc25,
Rpl12, Lrsam1, Ralgapb, Tyk2, Evi5l, Mrpl36, Cxxc1, Wrap53, Trp53, Use1, Galc, Ggnbp1, Ndufb4, Nudcd3, Cln3, Mmgt1, Zfp689, Snap29, Pi4ka, Zfp747l1, Cycs, Tcp1, Rps5, Mrpl18, Zzef1,
Cyb5d2, Slx4ip, Mkks, Zbtb40, Fbrs, Zfp408, Cuedc2, Zc3h11a, Zbed6, Skap2, Ccdc124, Vps16, Pced1a, Ndufs8, Zfp617, Zbtb11, Gpr137, Bad, Dedd, Sass6, Trappc2b, Ttc16, Ptrh1, Thap3, Lyrm1,
Dcun1d3, Cstf1, Aurka, Cmc2, Cenpn, Rnf20, Nelfb, Tpgs1, Zfp952, Rps19, Mcmbp, Aftph, Zfp524, Fiz1, Eif4a3, Vcf2, Sec23b, Zfp882, Zfp598, Sphk2, Nfe2l1, Ap2b1, Tbc1d14, Nfkbil1, Atp6v1g2,
Chmp3, Cfap410, Fpgs, Trappc6a, Bloc1s3, Pgls, Cbl, Zfp658, Ufc1, Yif1a, Usf1, Snrnp35, Znhit1, Plod3, Ubr4, Mettl17, Snupn, Pabir2, Sec23ip, Cnnm2, Gon4l, Ap2a1, Polr2h, Bbs10, Adk,
Fbxw2, Git2, Ankrd13a, Oxsm, Pdap1, Bud31, Ncoa4, Cebpzos, Gusb, Tmem143, Syngr4, Tfb2m, Cnst, Slc39a11, Cog1, Tepsin, Ndufaf8, Med25, Ptbp1, Kifbp, Elovl5, Zmpste24, Actr3b, Catsperg1, Rps2,
Serac1, Gtf2h5, Bcas2, Ccar2, Cd2bp2, Tmem170b, Gins2, Uvrag, Tbc1d17, Akt1s1, Zfp563, Rad21, Tmem217, Tbc1d22b, Zbtb8os, Rbbp4, Hbs1l, Tspyl2, Zfp326, Sspn, Snapc2, Ark2n, Cog3, Med28, Rnf5,
Nup155, Sptlc2, Zfp141, Trp53rkb, Oxld1, Ccdc137, Fuz, Socs5, Fam151b, Pex16, Prrg2, Nosip, Wdfy2, Zgpat, Arfrp1, Med30, Vapb, Uba52, Cox7a2l, Krabd3, Ttbk2, Mettl13, Mpdu1, Akt2, Zbtb16,
Pef1, Abcf3, Pms2, Aimp2, Zcchc7, Kmt2e, Actb, Stard3, Spsb3, Nubp2, Cnot4, Stoml2, Mrpl44, Pdia3, Catsper2, Leprot, Ell, Mtmr9, Upf2, Aifm1, Snap25, Tada3, Arpc4, Morn4, Ube2s,
Vps52, Rps18, Lca5l, Iws1, Polr3d, Phc3, Pigv, Ubr7, Gon7, Gm20604, Mad2l1, Snx5, Mgme1, Fndc3a, Mrpl1, Zbtb21, 4930453N24Rik, Ccdc167, Lig4, Tprn, Riok3, Prpf8, Rps14, Usp8, Brat1,
Btrc, Clcn2, Mcm10, Trappc8, Pa2g4, Rpl32, Man1b1, Srp54c, Srp54b, Gtpbp2, Pik3r4, Klhdc4, Ddx39b, Zfp846, Tbc1d7, Cant1, Pwwp2a, Birc2, Mbd4, Ift122, Hsd17b4, Ankhd1, Topors, Tzmp1, Pskh1,
Ubac2, Arhgap11a, Chac1, Dynlrb2, Tcp11l1, Cdkal1, Ppp1r10, Mrps18b, Cdc50a, Cacul1, Aunip, Cfap97, Cgas, Mrpl4, Psme1, Arf1, Ints14, Ercc1, Dpf2, Rab3a, Mypop, Usp48, Megf8, Gtf3c5, Gga1,
Trak2, H4c12, Sf3a2, Plekhj1, Tmem60, Phtf2, Jagn1, Ttc9c, Hnrnpul2, Pigc, 4930558K02Rik, Prpf6, Mettl23, Ldah, Uba6, Fitm2, Ibtk, Chordc1, Micos10, Ccdc86, Hcfc1, Pbdc1, Mrpl21, Ighmbp2, Msantd4,
Msmo1, Znrd2, Rsf1, Aamdc, Tgoln2, Tgoln1, H4c11, Zfp456, Zbtb43, Trp53rka, Rad54l, Scoc, Zfp119a, Atg5, Zfp558, Mob1a, Plin3, Tcte3, Dynlt2a2, Dynlt2a3, Stk38l, Ap1g1, Mbd1, Ermardl2, Fbxl15,
Phf6, Zbed4, Ermard, Neurl4, 2810408A11Rik, Zmynd12, Ppcs, Zfp597, Ermardl1, Prdm4, Hook2, Asmt, Wdpcp, Mdh1, Smc1a, Ribc1, Micu3, Arf5, Trmt6, Mcm8, Vps51, Spout1, Nup58, Arpc3, Phf14,
Coxfa4, Tmbim4, Snx11, Gm20939, Txlna, H4c14, Rabif, Cactin, Invs, Erp44, Eid2, Inpp5k, Cstf3, Farsa, Irgq, Zfp959, Mknk2, H4c18, Cnep1r1, Suco, Natd1, Naa10, Chac2, H4c9, Ptdss1,
Mterf3, H4c3, Tprg1l, Zfp119b, Ints13, Fgfr1op2, Acin1, Gan, Ogdh, Gtf2a1, Gas2, Fancf, Trub2, Cuta, Zfp511, Tubgcp2, Pkn2, Samm50, Eloa, Clpx, Osbp, Rab11b, Mmachc, Ccdc163, H4c8,
Trmt112, Prdx5, Dusp19, H4f16, Casp2, Swsap1, Ercc5, Nek11, Aste1, Zfp251, Stk36, Rnf25, Evi5, E4f1, Zc3h13, Trip13, Brd9, Rpl18, 1700123O20Rik, Nup93, Srp54a, Rack1, Ddx18, Ufm1, Gpank1,
Csnk2b, Dnajb12, Mtg1, Med4, Zfp300, Atp2c1, Commd6, Ccdc28b, Dcaf12, Usp28, Cyfip2, Oasl1, Ppp1r21, Tmf1, Prxl2c, Smarca4, Slc39a7, Rxrb, Il17ra, Polr1d, Lnx2, Zfp639, Snrnp48, Ppp2r2d, Mapk1ip1,
Isoc2b, Get1, Camsap1, Plekhf2, Nploc4, Actl6a, Ap5b1, Zkscan5, Ccz1, Serinc5, Ncstn, Copa, Pdf, Wdr11, Safb2, Safb, Ube2m, Bbs2, Mpp7, Rpl13a, Catsperg2, LTO1, Dffb, Cep104, Slc25a51,
Cand1, Pold3, Sec22b, Madd, Tspo, Gltp, Trim23, Trappc13, Shld3, Polr2j, H4c6, Zfp24, Sp2, Rsrc1, Pex12, Nprl2, Cyb561d2, Selenok, Rcor2, Smdt1, Alkbh5, Rdh14, Dhodh, Kbtbd2, Xrcc4,
Tmem167, Hps5, Gtf2h1, Zfp146, Ube4a, Phaf1, Sppl2b, Lsm7, Zfp696, Dusp11, Uspl1, Trmt11, Zfp707, Pih1d1, Pcx, Zmynd8, Ccnt1, Rpap2, Glmn, Whr1, Dxo, Rpp38, Mark4, Hnrnpul1, Rita1,
Ddx54, Prrc2a, Traf7, Man2c1, Med23, Csnk1a1, Aaas, Stx18, Gsto2, Ireb2, Pex3, Adat2, Tysnd1, Fam120b, Kctd5, Tmem41b, Gtpbp3, Zfp369, Gmps, Rsl1, Chrnb1, Mrpl48, Nat10, Gulp1, Rer1,
Morn1, Ints3, Vhl, Pigo, Ccdc12, Pold4, Rfesd, H4c4, Stau1, Rrp15, Dnajc14, Bfar, Ube2z, Cdc34, Mboat2, Golga7, Tuba1c, Htra2, Dtx2, Heatr6, Necab3, Atxn2l, Mcm7, Ap4m1, Nup62,
Il4i1b, Hint3, Atf5, Cpsf1, Rbm33, Zfp429, H4c2, Mecr, Csnk1g2, Zcchc4, Skic3, Arsk, Acy1, Snrpb2, Rngtt, Lif, Ssbp1, Parm1, Eif3m, Yipf2, Timm29, Smim8, Kat5, Zfp622, Zfp574,
Ssr3, Dcp1a, Apobr, Pdhx, Def8, Apip, Ttc4, Chd8, Bloc1s4, Prelid3b, Cc2d1a, Btbd9, Brme1, Dazap1, Commd10, Smarca5, Mob3a, Izumo4, Tcf19, Cchcr1, Atp5po, Dnttip2, Taok2, Hmgcr, Dnmt1,
Cox8a, Dad1, Abhd4, Ints15, Taco1, Psma6, Nop53, Tssk6, Pgap3, Ndufa13, Lrriq3, Fpgt, Ift38, 1700037C18Rik, Ncaph2, Lmf2, Tmem209, Ssmem1, Rhbdd1, Zbtb41, Rgl2, Snrnp70, Slc39a13, Tmem175, Ndufs7,
Gak, Trappc9, Nr3c1, Trappc1, Cntrob, Utp3, Tceal1, Nmt1, Csde1, Wdr27, 1600012H06Rik, Gtf2f1, Vps8, Rnf31, Psme2, Pggt1b, Mrpl39, Zfp322a, Phax, Mettl2, Aldh7a1, Zfp865, Txn2, Psmc3, H4c17,
Pdss1, Nudcd1, Ndufs3, Kbtbd4, Eny2, Ambra1, Osbpl9, Rars2, Orc3, Zfp579, Gm3667, Bnip3, Ace, Chmp5, Bag1, Fkbp1a, Eml6, Atp5mj, Lrrc57, Haus2, Mrto4, Emc1, Smg8, Eif5a, Fam161b,
Coq6, Atp5f1d, Spint1, Kazald1, Bdp1, Mycbp2, Champ1, Zfpl1, Cdca5, Cic, Polr1has, Polr1h, Rab5if, Sfi1, Sec13, Rtel1, Parp11, Eif2s1, Yju2b, Atp6v1d, Etfrf1, Dnai7, Spopl, Bms1, Xpo5,
Ppip5k2, Polh, Gin1, Sgo1, Rpain, Becn1, Mettl21a, Mrpl3, Aurkaip1, Scyl1, Ptgr2, Sh3gl1, Polr3b, Tssc4, Rpl29, Hacl1, Btd, Mrpl52, Senp1, Pfkm, Tomm6, Zfp143, Ccdc71l, Slc35b1, Rps3a1,
Lamtor3, Cltc, Ubr2, Wdr36, Rab4b, Nol8, Etfbkmt, Cenpp, Tmem242, Drg2, 5730455P16Rik, Chmp4b, Surf6, Prss38, Zc3h18, Nfe2, Dux, Pigu, Gps2, Cops8, Mfsd8, Psph, Cct6a, Aars1, Gabpb2,
Zc3h12a, Emc7, Ccdc9, Ska3, Mrpl57, Alkbh3, Nol11, Grpel1, Fibp, Actr1a, Rpp25l, Taf1a, Brpf1, Ankrd40, Thop1, Nudt15, Gatd3a, Ube2d3, Ltn1, Gabpa, Dmap1, Atp5pf, Tstd2, Ncbp1, B4galt7
